Transcription factor: Egr1 (early growth response 1)
Organism: Mus musculus
Source: DoRothEA
Confidence scale: A (highest, curated) to E (lowest, predicted from motifs or co-expression)

Confidence A, negative mode of regulation (10):
- Myb (Myb proto-oncogene, transcription factor)
- Ar (androgen receptor)
- Col2a1 (collagen, type II, alpha 1)
- Wnt4 (WNT family member 4)
- Ptgs2 (prostaglandin-endoperoxide synthase 2)
- Rela (Rela proto-oncogene, NFKB subunit)
- Il6 (interleukin 6)
- Fas (Fas cell surface death receptor)
- Hsd11b2 (hydroxysteroid 11-beta dehydrogenase 2)
- Fcer2a (Fc receptor, IgE, low affinity II, alpha polypeptide)

Confidence A, positive mode of regulation (112):
- Hyal1 (hyaluronoglucosaminidase 1)
- Fgfr3 (fibroblast growth factor receptor 3)
- Stim1 (stromal interaction molecule 1)
- Ifng (interferon gamma)
- Tpo (thyroid peroxidase)
- Fn1 (fibronectin 1)
- Elk1 (ETS transcription factor ELK1)
- Slc4a2 (solute carrier family 4 (anion exchanger), member 2)
- Bax (BCL2-associated X protein)
- Il2rb (interleukin 2 receptor, beta chain)
- Apoa1 (apolipoprotein A-I)
- Trp53 (transformation related protein 53)
- Cdk5r1 (cyclin dependent kinase 5, regulatory subunit 1)
- Pcsk2 (proprotein convertase subtilisin/kexin type 2)
- Abcb1b (ATP-binding cassette, sub-family B member 1B)
- Ptp4a1 (protein tyrosine phosphatase 4a1)
- Syn2 (synapsin II)
- Tmpo (thymopoietin)
- Sos1 (SOS Ras/Rac guanine nucleotide exchange factor 1)
- Nab2 (Ngfi-A binding protein 2)
- Syn1 (synapsin I)
- Cdkn1a (cyclin dependent kinase inhibitor 1A)
- Cd9 (CD9 antigen)
- Abca2 (ATP-binding cassette, sub-family A member 2)
- Dmrt1 (doublesex and mab-3 related transcription factor 1)
- Pparg (peroxisome proliferator activated receptor gamma)
- Egfr (epidermal growth factor receptor)
- Ace (angiotensin I converting enzyme)
- Hif1a (hypoxia inducible factor 1, alpha subunit)
- Ret (ret proto-oncogene)
- Chrna7 (cholinergic receptor, nicotinic, alpha polypeptide 7)
- Sod1 (superoxide dismutase 1, soluble)
- Eapp (E2F-associated phosphoprotein)
- Il2 (interleukin 2)
- Myc (Myc proto-oncogene, bHLH transcription factor)
- Abcb1a (ATP-binding cassette, sub-family B member 1A)
- Cdk5 (cyclin dependent kinase 5)
- Pdgfb (platelet derived growth factor subunit B)
- Por (cytochrome p450 oxidoreductase)
- Serpine1 (serine (or cysteine) peptidase inhibitor, clade E, member 1)
- Thbs1 (thrombospondin 1)
- F3 (coagulation factor III, tissue factor)
- Il3 (interleukin 3)
- Ccnd1 (cyclin D1)
- Cdh13 (cadherin 13)
- Kcnh8 (potassium voltage-gated channel, subfamily H (eag-related), member 8)
- Fasl (Fas ligand)
- Epx (eosinophil peroxidase)
- Rbl2 (RB transcriptional corepressor like 2)
- Fgf2 (fibroblast growth factor 2)
- Wt1 (WT1 transcription factor)
- Spp1 (secreted phosphoprotein 1)
- Pten (phosphatase and tensin homolog)
- Tfpi2 (tissue factor pathway inhibitor 2)
- Ep300 (E1A binding protein p300)
- Cat (catalase)
- Tgfb1 (transforming growth factor, beta 1)
- Spry1 (sprouty RTK signaling antagonist 1)
- Ggps1 (geranylgeranyl diphosphate synthase 1)
- Angptl4 (angiopoietin-like 4)
- Alox5 (arachidonate 5-lipoxygenase)
- Bcar1 (breast cancer anti-estrogen resistance 1)
- Ube2s (ubiquitin-conjugating enzyme E2S)
- Gdf15 (growth differentiation factor 15)
- Plau (plasminogen activator, urokinase)
- Cebpb (CCAAT/enhancer binding protein beta)
- Gdnf (glial cell line derived neurotrophic factor)
- Timp2 (tissue inhibitor of metalloproteinase 2)
- Fasn (fatty acid synthase)
- Chga (chromogranin A)
- Bcl2 (B cell leukemia/lymphoma 2)
- Ache (acetylcholinesterase)
- Atf3 (activating transcription factor 3)
- Psen2 (presenilin 2)
- Tcf4 (transcription factor 4)
- Akr1b1 (aldo-keto reductase family 1 member B)
- Pdgfa (platelet derived growth factor, alpha)
- Slc1a4 (solute carrier family 1 (glutamate/neutral amino acid transporter), member 4)
- Vamp2 (vesicle-associated membrane protein 2)
- Trp73 (transformation related protein 73)
- Crabp2 (cellular retinoic acid binding protein II)
- Atp2a2 (ATPase, Ca++ transporting, cardiac muscle, slow twitch 2)
- Stmn1 (stathmin 1)
- Cacna1h (calcium channel, voltage-dependent, T type, alpha 1H subunit)
- Tnf (tumor necrosis factor)
- Jun (Jun proto-oncogene, AP-1 transcription factor subunit)
- Plaur (plasminogen activator, urokinase receptor)
- Areg (amphiregulin)
- Cd44 (CD44 antigen)
- Slc5a5 (solute carrier family 5 (sodium iodide symporter), member 5)
- Ldlr (low density lipoprotein receptor)
- Igf2 (insulin-like growth factor 2)
- Cd19 (CD19 antigen)
- Apex1 (apurinic/apyrimidinic endonuclease 1)
- Flt1 (FMS-like tyrosine kinase 1)
- Ltb (lymphotoxin B)
- Cd28 (CD28 antigen)
- Toe1 (target of EGR1, member 1 (nuclear))
- Th (tyrosine hydroxylase)
- Mmp14 (matrix metallopeptidase 14 (membrane-inserted))
- Slc9a3 (solute carrier family 9 (sodium/hydrogen exchanger), member 3)
- Nfkb1 (nuclear factor of kappa light polypeptide gene enhancer in B cells 1, p105)
- Tbxa2r (thromboxane A2 receptor)
- Timp3 (tissue inhibitor of metalloproteinase 3)
- Ctnnb1 (catenin beta 1)
- Impdh2 (inosine monophosphate dehydrogenase 2)
- Tgfbr2 (transforming growth factor, beta receptor II)
- Vegfa (vascular endothelial growth factor A)
- Ptges (prostaglandin E synthase)
- Fosl1 (fos-like antigen 1)
- Lmtk2 (lemur tyrosine kinase 2)
- Pdgfc (platelet-derived growth factor, C polypeptide)
